Organism: Caenorhabditis elegans
Source: WormEnrichr library Coexpression Predicted GO Biological Process 2018
Set type: genes predicted for the term from their co-expression with genes already linked to it

Genes (54):
air-1, ari-1.4, B0336.13, bath-41, blos-4, brc-1, cdl-1, ced-2, ced-9, cfim-1, cpsf-4, crn-1, csc-1, cyb-1, cyk-4, dscc-1, dvc-1, fsn-1, gfl-1, hel-1, kbp-2, lag-1, let-49, lin-37, lin-54,
mei-1, mif-3, mrg-1, mvb-12, npp-18, nyn-2, pcn-1, pen-2, pie-1, pig-1, pmlr-1, pos-1, pqn-51, rad-51, ran-1, rfc-3, rsp-4, rsp-6, sam-4, ssup-72, taf-10, tbp-1, tdpt-1, thk-1, tipn-1,
tsp-12, ubc-9, Y57G11C.33, zen-4

Gene set: positive regulation of cyclin-dependent protein serine/threonine kinase activity (GO:0045737)
